GO term: meiotic centromere clustering
Species: Candida parapsilosis CDC317
Database: Gene Ontology annotations
Description: The process by which centromeres/kinetochores attach to and migrate along microtubules to become localized to clusters at the spindle pole body during a meiotic prometaphase I.
Identifier: GO:1990571
Synonyms: centromere clustering during meiosis; homologous chromosome movement towards spindle pole in meiosis I prometaphase
Parent terms: is a meiotic chromosome movement towards spindle pole; is a chromosome organization involved in meiotic cell cycle; is a centromere clustering
Aspect: biological process
Evidence codes: IEA electronic annotation

Genes annotated directly (3):
- CDC5 (polo kinase): acts upstream of or within, IEA
- CPAR2_201100 (uncharacterized protein): acts upstream of or within, IEA
- NUF2 (kinetochore-associated Ndc80 complex subunit): acts upstream of or within, IEA
